Organism: Caenorhabditis elegans
Source: WormEnrichr library Coexpression Predicted GO Biological Process 2018
Set type: genes predicted for the term from their co-expression with genes already linked to it

Genes (152):
aex-3 akt-2 bug-1 C18B12.4 C24A8.6 C33A11.2 camt-1 cbp-1 cdka-1 cebp-1 che-3 ckk-1 ckr-2 clp-4 cls-3 coh-1 daf-1 daf-3 daf-4 daf-5 daf-8 dgk-1 dkf-2 dop-2 dop-5
dpy-23 dsh-1 eat-4 egl-10 egl-2 egl-27 egl-8 egrh-1 elks-1 epc-1 F10E7.9 F21D12.3 fbxl-1 flp-13 flp-17 flp-3 gap-1 gbb-1 gcy-22 gei-17 gpa-3 gpa-7 gpcp-1 grk-2 hda-4
hif-1 hlh-30 ipla-2 ist-1 jnk-1 K11H12.9 klc-2 klu-2 ksr-1 let-526 let-756 lgc-50 lgl-1 lin-14 lin-59 lrk-1 M03C11.1 magi-1 mak-2 mapk-15 marc-5 mdt-15 mef-2 mgl-2 mgl-3
mml-1 mnk-1 mrp-2 myrf-2 nca-2 ncl-1 ncr-1 ncx-4 ncx-5 nhl-2 nhr-6 nipi-3 nlp-14 nog-1 nsy-1 odr-10 odr-3 olrn-1 osm-1 pac-1 pde-3 pdfr-1 piki-1 pkn-1 plc-1
plx-1 pmk-2 ptl-1 ptp-3 qui-1 rbc-1 rbf-1 rgs-1 rpm-1 rrf-2 sbt-1 scd-2 scrm-1 sea-2 sek-1 siah-1 sma-9 snx-27 sqst-1 sulp-1 syx-2 tax-6 tbc-13 tbc-8 ten-1
tir-1 tol-1 tom-1 trk-1 twk-7 ubc-1 ubc-8 unc-10 unc-103 unc-104 unc-13 unc-14 unc-16 unc-2 unc-26 unc-31 unc-33 unc-51 unc-53 unc-7 unc-73 unc-79 unc-9 wdr-23 Y70G10A.3
zfp-1 zip-2

Set: regulation of protein localization to nucleus (GO:1900180)
